Organism: Mus musculus
Source: TFLink, small- and large-scale evidence (part 2 of 4)

Targets, continued:
Mrpl50, Rc3h1, Ptbp2, Mov10, Ino80, Fars2, Dcp1a, Aptx, Gcnt3, Prmt9, Topaz1, Ercc3, Pdk1, Wdr45, Ier3ip1, Uvssa, Xpo1, Pabpc6, Ppp2r1a, Tmem170, Mcee, Card6, Gpam, Zbtb25, Srp68,
Mrfap1, Cptp, Fev, Ankrd13a, Rnf167, Rps12, Nol3, Phf11, Defb5, Rack1, Nkap, Igkj5, Eml3, Oser1, Rptor, Kif26a, Pum1, Fam135a, Itgav, Cnnm1, Mrps2, Fbxw14, Ryr2, Cntn2, Cyp1a1,
Adipor1, Ankrd16, Lhfpl7, Spry1, Faim, Cct7, Zbtb46, Rara, Fbxo6, Caap1, Mnx1, Lonrf3, Extl1, Fam222a, Foxd1, Prdx6, 4930503L19Rik, Ube2l6, Camkk2, Pdcd7, Arl6, Ints9, Rnf145, Or2ag17, Frmd8,
Iqank1, Gse1, Tac1, Cetn3, Cdk2, Cryzl2, Nos3, Rnaseh2c, Thrap3, Dcaf17, Cct4, Inpp5f, Bag3, Sltm, Toe1, Dynlt2b, Zkscan2, Ccnjl, Ilrun, Ctnnbl1, Eed, Tcf20, Snap29, Lingo2, Mrnip,
Bsdc1, Syap1, Chordc1, Phyh, Gpr85, Tmem201, Snrpa1, Hr, Zcchc9, Zfp960, Nr1d1, Prrg4, Uap1l1, Mmut, Entr1, Gfer, Tbx1, C5ar2, Birc5, Akr1a1, Gigyf1, Colgalt2, Tomm5, Msx2, Kplce,
Camta1, Dus4l, Cert1, Myl4, Vav3, Kif2c, Jmy, Plgrkt, Rarres1, Kifc2, AI987944, Smc6, Smpd4, Itpka, Aip, Ino80d, Hsf1, Nell2, Tagln2, Slc22a12, Nabp1, Kiss1r, Igkv4-78, Foxe3, Tedc2,
Smurf2, Vcpip1, Pts, Bfar, Ccr6, Slain2, Haghl, Hectd1, Ydjc, Rnf183, Grm6, BC051142, Pik3ap1, 2200002J24Rik, Zbtb7b, Gpr149, Polh, Sv2c, Zfp217, Syt9, Slc25a40, Vim, Zfp644, Ddb1, Taldo1,
Etnk2, Fstl3, Fos, Wdr43, Mrpl14, Rnf41, D130043K22Rik, Ttc9c, Gtf2ird2, Abt1, Mageb3, Med20, Or8s5, Fchsd1, Slc23a1, Bet1l, Arid3b, Nxph1, Hs3st1, Ankrd55, Pola1, Pals2, Naa15, Mex3b, Cdhr4,
Upk3a, Atp5f1c, Pate2, Slc26a2, Rai1, Hgf, Uvrag, Idh3g, Mx1, Ado, Dhrs3, Cd44, Ubxn2b, Anxa5, Mrpl21, Faxc, Mgl2, Isoc1, Pcdhgb2, Trim59, Nek7, Slc38a8, Nacc1, Fbxo44, Pir,
Gm43552, Xkr9, Adam5, Myom3, Fzd2, Asb4, Cops8, Tmem238l, Cops4, Pspc1, Celsr1, Zfp329, Coq8a, Mlf1, Cldnd1, Gucd1, Rnasek, Fdxr, Dcakd, Nf2, Mbip, Aldh4a1, Qtgal, Lrrc45, H2-K1,
Gm10715, Atp5f1e, Tsc1, Dll1, Flywch1, Abhd14a, Stk24, Myrf, Cops9, Scx, Selenon, Frg1, Drd3, Foxk2, Rnf138, Zfp82, Scgn, Twf2, Gm14410, Kif26b, Cdc42bpg, Ipo11, Ndufc2, Card11, Fzd9,
Patl1, Orc2, Lss, Diaph3, Il33, Kpnb1, Pld6, Hmox2, Sec23a, Meis3, Epb41, Oip5, Becn1, Mipep, Acadl, Pkig, Sesn1, Slc67a2, Dnah17, Zfp950, Cd164, Arid1a, Bin2, Gm10840, Dhx57,
Pik3c2g, Cldn10, Btbd1, Ago2, Pigb, Bsnd, Trim56, E2f6, Ski, Nkx2-1, Tmem106b, Chchd2l2, Tpd52, Nol6, Rbms2, Hes6, Dnajc3, Zc3h12a, Kcnk4, Sox17, Haus4, Htr6, Or6c69, Smim22, Nek8,
Rasgrp1, Rbm15b, Tob1, Cdc50b, Angptl2, Col1a2, Gm14496, Jmjd4, Npr1, Cep85, Dot1l, Fgf2, Slc37a1, Mto1, Atm, Il4, Aunip, Slc9a4, Zfp786, Rxfp2, Rsph3a, Psma3, Sncaip, Ap5z1, Nlrp12,
Lurap1l, Seh1l, Cfap91, Pdss2, Rlf, Gm11042, Rangap1, Disp3, Vps53, A630095N17Rik, Csnk2a2, Atp6v0c, Gpr15lg, Zc3h7a, Tfpt, Eef2, Atp10a, Rdx, Dolpp1, Cnot3, Gtf3a, Ccdc136, Emc7, Zfp658, Vpreb1a,
Fbxo2, Psma5, Slc26a1, Sema7a, Grk3, Flt4, Naglu, Mfn1, Eipr1, Btbd8, Ppif, Sgta, Clca3b, Fth1, Fgd3, Tcea2, Ift27, Ssr2, Fermt2, Rnft2, Inafm2, Tfg, Fbxo33, Fcrl5, Nbeal1,
Zc3h12b, Sesn3, Tmem234, Vmn2r16, Synpo2, Tert, Exo1, Id2, Tyro3, Pnisr, Tgs1, Urb2, Ckap4, Gm20379, Zfp511, Pde5a, St13, Chid1, Zc3h3, Dnajb2, Ncmap, Rab1b, Fkbp1b, Sema5b, Zscan29,
Psme3, Ptdss1, Dut, Kcnj8, Psmb3, Maged2, Tafa3, Khsrp, Kif17, Zswim9, Evc, Zfp57, Ap1s2, Stambpl1, Or52z15, Prkcq, Slc30a2, Zfp36l2, Runx2, Mix23, Klhl12, Traf6, Acat1, Scd3, Mtco2,
Gskip, Snip1, Tspan31, Optc, Rab5if, Dip2c, Snrnp35, Gm37389, Wac, Mtx1, Mn1, Dnajc18, Gba1, Id3, Mgat5b, Cmtm6, Iglj1, Schip1, Gng4, Ppme1, Zfp397, Abhd15, Lamb2, Relch, Cdk5r1,
Ccnq, Tubb6, Slc45a4, Ppp4c, Sun3, Slc16a5, Ythdf2, Sgms2, Clasrp, Tgfbr3l, Ccdc43, Mcts1, Xbp1, Rfc1, Tbc1d9b, Cacng3, Phf5a, Maip1, Asb13, Ankrd52, Tmem165, Mtx2, Ddx10, Rbbp6, Tbl2,
Nefl, Bbs2, Ctdsp1, Nipal2, Zg16, Pex11g, Tex21, H2-Q7, Spin1, Ctdspl, Csk, Nfyc, Snrnp70, Chic2, Ttyh2, Wnt7a, Reep4, Ust, Zbtb48, Col23a1, Cd9, Fez1, Msi1, Dmrt2, Foxl2,
Mpzl2, Prss33, Hoxb9, Stau2, Alkbh2, Ankrd13c, Fkbp8, Rab33b, Ly6e, Chl1, Nabp2, Sap30bp, Cnot11, Tom1l1, Sec16b, Abcg3, Tbccd1, Fbxo34, Ciart, Grin2a, Lasp1, Selplg, Nupr2, Chpf2, Lactbl1,
Hid1, Wipi2, Col12a1, Riox2, Fkrp, Arhgef1, Stk38l, Tanc1, Il23r, Cfap45, Sp3, Npr3, Agtpbp1, Pars2, Pim2, Brwd3, Frem2, Or10ak7, Hlf, Csrnp3, Vps33a, Igkv10-94, Krt23, Dcaf10, Mctp1,
Fgf1, Eri2, Best1, 5730596B20Rik, Asb15, Edar, Cst3, Gask1b, Xrn2, Synj2bp, Insig2, Nr4a3, Rad52, Opn5, Cemip, Polr3d, Ilf3, Znhit6, L3mbtl3, Slc22a6, 4930535I16Rik, Gja6, Smim7, Ext1, Nr2c1,
Pet100, Tmem19, Rrn3, Gm14443, Krt28, Eif4g2, 1700028K03Rik, Pou5f1, Ugt2b35, Col24a1, Dpf2, Pomgnt1, Xntrpc, Siglec5, Gjb3, Abcb4, 2700049A03Rik, Rhbdf1, Dus2, Gstk1, Pla2g4a, Crisp4, Masp2, Ankfy1, I0C0044D17Rik,
Tbkbp1, Gpm6b, Fyttd1, Card14, Tdp1, Pdxdc1, Cyhr1, Lsm7, Nim1k, Tcp11, Fgfbp1, Trim45, Zzef1, Washc3, Clptm1, Mta2, Neurl3, Scly, Reep1, Taf1b, Gadd45b, Slc7a6os, Ldlrad4, Csrnp2, Adamts4,
H2-Eb1, Pitpnc1, C2cd3, Ndufa1, Septin14, Wnt6, Smn1, Ankrd13b, Pdcd10, Prtn3, Atp6v1h, Snrpn, Trim31, Mmp2, Snapc5, Ubap2, Rpl5, Tnfsf9, Srbd1, Serpine1, Sh3bp5, Greb1l, Lrr1, Smyd5, Adamtsl1,
Ncoa2, Tmx3, Frmd6, Nktr, Slc25a20, Smad7, Rnf31, Trim30d, Cd93, Fryl, Scrt2, Eomes, 4931429L15Rik, Phldb2, Znfx1, Ggact, Gnl3l, Arl6ip6, Gm826, Zfp710, Togaram1, Aurka, Traj25, Elavl2, Txnrd1,
Cfap299, Resf1, 6430548M08Rik, Armh3, Nr5a2, Jrk, Plcg2, Senp7, Arl3, Pank2, Pycard, D630045J12Rik, Magea9, Icam5, Snu13, Svip, Chst9, Xrcc1, Slc25a46, Recql4, Ctbp2, Zfp94, Zfp994, Ywhae, Caprin2,
Nectin1, Pde7b, Chchd1, Hoxd13, Lin7c, Ckap5, Runx1t1, Fkbp7, Kif20b, Zfyve27, Trp53bp1, Ifi214, Zfp523, Zfp319, Gpalpp1, Chi3l1, Stk16, Ssbp1, Vegfb, Tm9sf1, Vil1, Vps54, Dnaaf5, Wbp1, Fam53a,
Lmo2, Banp, Adam11, Klhl11, Coa5, Rnasel, Gjb4, Mllt1, Mturn, Ppp5c, Rad54b, Wdr38, Odad4, Elac1, Chst2, Spink10, Gm6569, Tmem70, Dcaf11, Pard6b, Pacrgl, Cog2, Sipa1l1, Nanos3, Zfp516,
Tesk1, Ift38, Wdr89, Gprc5a, Zfr, Rnf126, Adgre5, Tnfaip1, Ube2w, Creb1, Rab4b, Lhx1, Efna1, Casd1, Slc48a1, Man2b1, Rbms3, Myo18a, Lage3, Chek2, Ewsr1, Impa2, Prdm4, Gm7073, Ttc16,
Sncb, Atp5if1, Rabggtb, Ptgfrn, Pbk, Dpy30, Sag, Tcp11l1, Snapc1, Cox7a1, Eif5, Dnajb14, Prelid1, Fzd4, Leo1, Snrk, Letmd1, Akr1c18, Lin28a, Tmem120a, Cdkn3, H6pd, Foxf1, Ak1, Hdac1,
Barx2, Akr1b1, Mpv17l, Crtc2, Ppp2r2d, Eif2b5, Trpc4ap, Hapln2, Lrrc75a, Snx10, Tas2r134, Uqcrq, Rufy4, B3galnt2, Cops6, Glrx, Nfxl1, Pias2, Rdh11, Zfp616, Ncstn, Mapre1, Vxn, Slc35d1, Szt2,
Cmpk2, Mrpl47, Rfxank, Brd7, Il17re, Tnfaip8l2, Pla2g4b, Ighv5-15, Igkv3-1, Fhip1a, Ddit4, Pik3r4, Rapgef6, Mnt, Pithd1, Tnpo3, Arhgef5, Mettl21a, Thsd4, Limd1, Kti12, Tmem158, Dph7, Shisa7, Tafa4,
Enthd1, Pgpep1, Slc1a5, Cul2, Grk5, Zfp296, Crtap, Uimc1, Dhx33, Asb3, Bmyc, Skil, Usp14, Cep128, Tbcd, Thumpd3, Nomo1, Tamm41, Zfp473, Hivep1, Asb18, Hoxb8, Rec114, Ppp3cc, Mrpl2,
Slc31a1, Il17f, Apmap, 4930447C04Rik, Cd59b, Yipf2, Spint2, Rft1, Wdr31, Fam221a, Taf15, Dcaf8, Lgi3, Gm20503, Gm29609, Smim19, Golgb1, Slco4a1, Gm10190, Vcl, Dedd2, Slc6a9, Rps18, Ints11, Lvrn,
Lrrc8b, Ghrh, Chrne, Snrnp48, Prr14l, Extl2, Anks3, Vps37b, Trim40, Anapc7, Usp15, Vcp, Hnrnpa3, Rhpn1, Arrb2, Cdc40, Stab1, Srcap, Drg2, Nedd4, Nemp2, Zfp788, Nme5, Bcr, Hif1a,
Tmem60, Uspl1, Rspo2, Apip, Lhx9, Trim47, Cdh10, Kdm3b, Slc35b3, Arl16, Myl6b, Atp8b2, Tollip, Flad1, Clec12a, Tcp1, Plekhg4, Igkv9-120, Matk, Piezo1, Nudt1, Trpv2, Artn, Jph3, Gmcl1,
Or5m5, Ube3c, Gimap1, Zfp280d, Cemip2, Nploc4, Clba1, Ppp6r1, Deptor, Ccdc27, Nup210, Klhl23, Eif2b1, Nfib, Zfp160, Nadk2, Sdc2, Morc3, Pla2g2e, Mcm3ap, Oasl1, Zfp53, Dtx4, Adprh, Cnpy4,
Micu3, Gatc, Fam227b, Csad, Slc9a1, Kdm4d, Etf1, Nkapl, Engase, Cap1, Fam169b, Thap7, Ptpn9, Ppt1, Wif1, Cd28, Ssc4d, Bag6, Tpgs2, Sgms1, CN725425, Ropn1l, Usp27x, Gpaa1, Rcbtb2,
Stx1a, Ston1, Trim35, Serpinb8, Ywhab, Palld, Rnf39, Pcdh15, Pot1b, Gan, Tsn, Snx6, Mrps16, Josd1, Wdr5, Spryd7, Sox15, Or52z13, Ppm1j, Olfml3, Med27, Pcf11, Ppp1r1c, Sin3a, Abhd14b,
Fcor, Pgghg, Baz1a, Fcho2, Rbm34, Gm17617, Igf2bp1, Zmpste24, Tnks2, Dusp12, Gon7, Etfbkmt, Sorbs3, Mob1a, Ifi205, Thumpd2, Adgrb3, Map7d1, Mynn, Pop5, Rgs5, Cfap410, Septin9, Peds1, Stim1,
Gnai3, Mylip, Rusf1, Cchcr1, Tnk1, Uba1, Stt3b, Rap2c, S100a10, Gpr137c, Ap1g1, Map4k1, Dcun1d1, Ears2, C8g, Usp3, Slc38a6, Vmn1r180, Urod, Rp9, Septin3, Rexo5, Osbpl1a, Lrrc9, Fate1,
Cnnm2, Bahd1, Ppp1r3f, H2ax, Coq3, Nrgn, Zfp317, A630001G21Rik, Ube2g2, Cntnap5b, Med21, Aqp11, Serpina1e, Cecr2, Vrk2, Tbc1d5, Tst, Sorbs2, Klhl38, Eno4, Ccny, Slc22a4, Trex1, Pradc1, Zfp395,
Nipal3, Plcb2, Rprd1b, Rasgef1b, Adss1, Peli1, Kif3c, Pard3b, Eogt, Pcdh9, Gprasp1, Nat3, Czib, Upf1, Inha, Psmd11, Tmem38a, Alyref, Rspry1, Kpna2, Prickle3, Cd14, Aars2, Naa35, Gpsm3,
Acbd3, Kif1b, Arrdc1, Lilrb4a, Clcc1, Kcnc3, Vps26a, Gnl2, Kif24, Ppp2cb, Trappc6b, Chd1l, Pcna, Stxbp1, Odf2, Map1lc3b, Traj53, Or5g23, Cenpe, Galnt11, Rraga, Tor1b, Mixl1, Slc36a1, Chd8,
Sema3g, Ly6d, Lclat1, Carhsp1, Nceh1, Clasp1, Srsf5, Samd1, Grik3, Calu, Zfp513, Ints8, Fam20b, Gm7324, Gm20517, Cox8a, Mpzl3, Asah1, Ocel1, Shb, Rbpms2, Ndufa12, 2310022A10Rik, Ppp1r14a, Ptges3,
Gm17581, Socs5, Serac1, Orc3, Vmn2r81, Cgas, Nr3c2, Tmem115, Brms1l, Gnaz, Glb1l2, Hormad2, Zfp112, Gtf2a1, Gjb2, Setd1b, Gzmm, Cep162, Lrrc27, Washc1, Gripap1, Rreb1, Nagpa, Nptxr, Gm11110,
Diaph2, Saysd1, Ythdf1, Eif2s3y, Arpc5, Uba7, Crat, Abca6, Sdhd, Max, Zbtb7c, Zfp106, Rplp1, Dnajc30, Dync1i1, Dennd2a, Mest, Rps10, Lgals12, Ubqln4, A730015C16Rik, Ndufv2, Nsmce3, Vps4a, Alb,
Phf2, Dicer1, Nek3, Mamdc4, Rfc2, Kiz, Rad18, Cmip, F2rl1, Midn, Aasdh, Cerkl, Cacna2d1, Tmed9, Pltp, Selenbp2, Pik3ip1, Igbp1b, Nfya, Cd1d1, Fpgs, Sycp2l, Pnma8b, Smim5, 2210016L21Rik,
Pole4, Pde1b, Csf1, Sdf2, Kri1, L3mbtl2, Paqr4, Hspb6, Slc24a3, Derl1, Zfp91, Mrpl4, E230025N22Rik, Nmnat1, Glg1, Src, Ebp, Cds1, Rassf5, Yjefn3, Orc6, Riox1, Ttc14, Dock5, Sft2d2,
Capza2, Mtpn, Trav4-4-dv10, Arhgdia, Mkrn2, Dnajc15, Clxn, Atp11a, Taf13, Srebf2, Hykk, Tmx4, Tmem44, Chmp1a, U90926, St8sia3, Racgap1, Igf2, Kcnq4, Gemin5, Stk11, Atp6v1d, Zfp948, Fam32a, Brpf1,
Slc25a3, Tacc2, Dync1li1, Dclk3, Macf1, Rae1, Tbc1d22a, Fbxo47, Trib3, Tmed3, Rasa1, Casp7, Slc35b1, Magi3, Hes5, Syt12, Naa10, Coq2, Omt2a, Eef1akmt2, A930004D18Rik, Prdx5, Oxsr1, Nxph4, Gpx4,
Slc38a2, Ndufb3, Actr3b, Tspan11, Glrx5, Cilk1, Tmcc3, Cdkn2b, Tfb2m, Hivep2, Adcy1, Mrps31, Mccc2, Smcr8, Usp20, Sptlc1, Cenpl, Nlgn2, Dynlrb2, Ttll7, Eif3g, Rab11fip4, Mrps33, Mkks, Lrrfip1,
Hbb-y, Btnl2, Zfp11, Rnf150, Ran, Vcpkmt, Zfp800, Sv2b, Zbtb5, Zpr1, Wnt3, Secisbp2, Uchl5, Sdhc, Itfg1, Rbfa, Igfbpl1, Med13l, Nme1, Parp2, Radil, Ntan1, Mgat4b, Srrm3, Slx4ip,
Zfp148, Tatdn1, Nagk, Gprasp3, Taf6, Mcm7, Ina, Ss18l2, Scube1, Shld1, Prdm8, Pitpnm1, Zfp286, Btg2, Dok1, Wfikkn2, Yap1, Mphosph10, Siglecl2, Tcaf2, Rab8a, Nsmf, Hint3, Iigp1c, Ypel2,
Ell3, Crym, Tnrc18, Osbpl6, D8Ertd738e, Dpy19l3, Accs, Nudt16, Ctss, Gatd3a, Gtf2h5, Arf1, Axin1, Pomt1, Ppp1r1b, Thoc2, Mcub, Nfkbib, Rell2, Lbx1, Mdk, Fahd1, Ccdc50, Dscc1, Abhd17c,
Arhgap9, Nmd3, Kcnt1, Fktn, Zfp704, Cpsf2, Dmrtc1b, Atf7ip2, Det1, H2ac25, Gmfb, Or10ab5, Mief1, Sval2, Megf10, Btn1a1, Kmt2a, Arvcf, Utp20, Cdpf1, Trp53rka, Top3a, Psmc5, Or14a260, Hba-a1,
Cpm, Snx30, Psph, Zfp451, Tmem203, Galnt4, Fbp1, Mpped2, Txndc16, Foxn4, Sort1, Fkbp5, Tshb, Arpc5l, Thsd7b, Irgq, Cdca3, Cryz, Ifna1, Ppp1r16b, Arl13b, Pacs1, Zfp706, Hsd17b7, Wdr12,
Serpinb6a, Cdk5r2, Thoc3, Gcgr, Zfp937, Rpl36a, Snx11, Baat, Ap4e1, Dhps, Pcsk4, Cyb5d1, Aak1, Iqcg, Tcaf1, Oxgr1, Sytl4, Copa, Gpr137, Dok5, Mbtps2, Frat1, Gpr39, Gpc3, Bcl2a1d,
Asphd1, Ampd2, Rps19bp1, Dtx1, Zfp740, Pcmt1, Vta1, Ppic, Cenps, Mast1, 1700003H04Rik, Gbp10, Pced1b, Rfwd3, Nat10, Krtap21-1, Rab34, Ehd4, Zfp28, Kdm4b, Fnip2, Rbmx2, Tmem184a, Rab40b, Pacc1,
Mzt1, Mars1, Ighv1-82, Katnal1, Susd1, Ap1s3, Gm27029, Rbmxl1, Zbtb33, Tcof1, Nars1, Espl1, Zscan22, H2-M2, Gmip, Eef1e1, Lrrc18, Esco2, Nprl3, Pfkfb2, Aste1, Zzz3, Rorb, Fasn, L1td1,
Hephl1, Cycs, Zfp809, Tnfrsf11a, Cdh1, Gpr156, Slc24a1, Zfp944, Adamts5, Krtap13, Tmc4, Nkx6-1, Med7, Tgfbr3, Peli3, Vmn1r18, Gimap6, Anapc16, Samd13, H2-Q4, Arl6ip4, Zbtb43, Neurl2, Dhx38, Rfx1,
Gla, Pde12, Esd, Cldn8, Ociad1, Fetub, Ulk1, Phf11a, Inpp5e, Polg, Apoc4, Trappc13, Glrx2, Tln1, Cenpv, Ccdc3, Nucks1, Igkv14-126, Sh3kbp1, Pdcd11, Gsap, Dmap1, Irak4, Pacrg, Klhl25,
Git1, Tex264, Eif2ak4, Mrpl54, Nrf1, Ell2, Kansl3, Emilin2, Fnip1, Otud7b, Ticrr, Foxj2, Zdhhc5, Ptk2b, Arhgef15, Lamp2, Prkag3, Mis18bp1, Hyou1, Oxnad1, Chst12, Snx29, Gjc1, Fau, Il27,
Stag1, Sectm1b, Prmt3, Taf12, Or13a22, Gpr12, Nsmce1, Aff1, Lrrk2, Esrp1, Padi2, Grpel2, Tshz1, Shq1, Smurf1, Dnajb5, Or10ak16, Efr3b, Tbce, Preb, Actl6a, Clcn5, Bclaf3, Ank2, Actr2,
Ppp1r42, Dynll1, Egfl7, Khdc1c, Hspa1l, Comp, Bbs4, Rbm20, Pter, Oxct1, Gmnn, Prx, Commd1b, Rpl30, Pla2g2a, Bglap3, Prr11, Rab22a, Tmem140, Sun2, Cep135, Tmem40, Klk8, Nlrp4f, B3galt4,
Saal1, Atp5pf, Xpot, Zmat5, Inhbe, Hspb9, Dgki, Rhbdd1, Ube2l3, Or2v1, Bmpr2, Spry4, Angpt2, Gfm2, Slc6a6, Nfkbia, Spi1, Pde11a, Kpna7, Cyp4v3, Rccd1, Ahsa2, Ptbp3, Akap9, Clec18a,
Smyd3, Mcm6, Xcr1, Fam53c, Drgx, Mgat5, Slc51a, Kazald1, Deaf1, Tomt, Prmt7, Xpo7, Siae, Dpt, Zfp763, Phtf1, Rbms1, 4930553M12Rik, Nrip1, Dpy19l1, Tcea1, Usp33, Chka, Pak1, Ifit1bl1,
Plekha3, Xrcc2, Cd200r4, Zmat1, Msl2, Map3k15, Tmem67, Inka1, Mettl22, Odaph, Dusp11, Tomm6, Timm10b, Snx5, Cplane1, 4921504E06Rik, Fn3krp, Golga5, Nae1, Skic2, Ica1, Rnf32, Gas1, Gatd1, Gm8206,
Actr3, Abca8b, Exoc1, Tmprss12, Hexim2, Or6c6c, Tinag, Bax, Thyn1, Neu1, Or5k15, Spag9, Rpl22l1, Abtb3, Mtg1, Plekhb1, Zfp579, Adgrb2, Gnptg, Pkp1, Vangl2, Cibar2, Gucy1b2, Hdc, Clspn,
Ikzf5, Clec4d, Vdac1, Ppp2r5a, Tnc, Slx1b, Armh4, Slc25a39, N4bp1, Ccdc150, H4c1, Tex29, Cnot6l, Cr2, Rab28, P2ry6, Lrp8, Ppp1cc, Elac2, Sphk2, Otulinl, Caps2, Frmpd3, Gpx8, Blcap,
Igkv2-112, Brms1, Layn, Prkd3, Gm28053, Spsb1, Snrnp25, Tead3, Dmgdh, Dnajc9, Cops5, Mrps14, Psmb2, Sptan1, Epb41l4a, Cdc42se1, Acsl4, Oaf, Met, Adcy5, 9130008F23Rik, Rabep2, Tuba3a, Arid1b, Slc4a1,
Aire, Irf1, Mcoln2, Tagln, Rpl39, Unc5c, Lamc2, Dstyk, Ostc, Mtor, Bfsp1, Fads3, Dapl1, Efr3a, Pgp, Grhl1, Galt, Cntnap5a, Syngr3, Zfp449, Cdc73, Or4p23, Stx6, Gm28051, Ccdc170,
Crlf2, Ciao3, Ccdc15, Igsf10, Cd22, Zdhhc7, Snx14, Fundc1, Rnf139, Pfdn2, Ildr1, Dctn4, Cep19, C1rl, Gm21985, Ndufaf8, Zfp692, Psmb9, Apex2, Pcsk6, Pfn2, Uxs1, Pdcd5, Notum, Fancd2,
Nek9, Slc39a6, Ccndbp1, Tuba4a, Gmfg, Alkbh6, Noct, Mideas, Tram2, Or13p5, Gabrp, Mib1, Edem3, Mphosph6, Eif5b, Rnf19a, Bcl2, Dsn1, Ccrl2, Snrpd3, Noa1, Or4a81, Nox4, Dars1, Ensa,
Gm10645, Myadml2, Rnd3, Sp110, Pla2g15, Fam50a, Alg6, Gpr171, Cntnap3, Pclo, Tmtc4, Ints7, Myo15b, St3gal6, Nemf, Tom1l2, Six3, Tmem9b, Commd10, Ptgr2, Psmc3, Rnaseh1, Eif2s1, Trappc14, Slc17a9,
Cyb5b, Tars1, Acss2, Ifna16, Rpl7l1, 1500011B03Rik, Fzd10, Kat6a, Spatc1l, Cyp2c54, Clhc1, Dab1, Spint1, Ahdc1, Cep192, Mgat4a, Akirin1, Cxxc5, Gm266, C1ql4, Col2a1, F8a, Exosc2, Eeig1, Pdgfa,
Tsnaxip1, Nek11, Strn4, Mcl1, Cpb1, Rbak, Pou3f2, Ptges2, Wdr3, Vwa3a, Crxos, Hnrnph2, Prr33, Eda, Gpr19, Prpf4, Aloxe3, Abcb9, Gtf2f1, Ppp1r9b, 1700064H15Rik, Dph3, Brd1, Selenof, Plag1,
Prxl2b, Ap5m1, Pkp2, Il34, Tbc1d25, Lrg1, Acap1, Zfp1008, 2310033P09Rik, Slc16a13, Papola, Fip1l1, Tmc5, Tox, Rfx6, Semp2l1, Abhd5, Gm28372, Camsap2, Cyb5d2, Esrp2, Zfp664, Wdtc1, Mrps5, Kcnj15,
Tm2d3, Fam149b, Tubd1, Prickle1, Cntn5, Bpnt1, Anln, Atp1b1, Rpn1, Fam222b, Zfhx2, Dgke, Cdk12, Abcg8, Slc1a6, Sfswap, Gpr26, Slc8a3, Wnt10a, Nat2, Gtf3c1, Or13l2, Zfp639, Cwc15, Trim72,
Nxpe3, Fam120a, Bud23, Zfp410, Disp2, Retsat, Txn1, Pcdh17, Gbp9, Rilp, Helt, Hipk2, Acad10, Ergic2, Col15a1, Ten1, Gm17175, Or6k14, Samd11, Zfp748, Camk1d, Igkv3-7, Slc6a2, Arid3a, Maml3,
Mrpl58, Opn1sw, Galnt2, Inppl1, Ccdc62, Mtch1, Gm10549, Sertad1, Galnt10, Dnttip2, Mapkbp1, Vmn1r198, Gngt2, Mettl23, Fhl3, Spty2d1, Upf3a, Btla, Ndufs6, Psmg1, Tmem185b, Ttc6, Trim46, Sim1, Eefsec,
Armc10, Cpsf1, Ccdc138, Thtpa, Spindoc, Afmid, Efcab14, Upp2, Wdr1, Zfp268, Nptx2, Rps15a, Ifi27, Nobox, Mysm1, Egf, Hdhd2, Moap1, Akap1, Tmem106a, Slc9c1, Retreg1, Syce1, Hspa12a, Elf5,
Stpg2, Cbl, Pcp4l1, Rcan1, Zdhhc4, Vkorc1l1, Ccr3, Prok1, Eri3, Ankrd9, Hyal2, Cul4a, Tex53, Pcbd1, Med24, Rpap1, Cd55, Sart1, Hmgn5, Glyctk, Rgcc, Grk1, Vrk3, Ftdc2, Ube2v2,
Cnn2, Plcd3, Slc37a3, Sppl3, Trps1, Grem1, Sulf2, Mthfd1l, Arhgap33, Cracr2b, Aph1a, Bend4, Apba1, Inava, Cherp, Mapre2, Parp10, Tfec, Vmn2r86, Frat2, Sptbn4, Igf1r, Ubr2, Senp8, Unc13d,
Pik3r2, Dnlz, Ubox5, Nr0b2, Serinc5, Gm16506, Dao, Ap2b1, Cacnb3, Or1x6, Awat2, Wee2, Ccnb1, Ttc7, Maco1, Ces1e, Gstt2, Dhx16, Bysl, Fam3a, Zfp334, Cyp11a1, Unc79, Slc16a6, P3h2,
Sae1, Arnt, Rrp36, Nlrp9b, Gpx7, Zfx, Tmem161b, Mapk9, Urgcp, S100a4, Hmx3, Dennd6a, Necap2, Slc18b1, Gtf3c6, Daxx, Ddx25, Trim25, Vldlr, Marchf3, Rlim, Bri3, Tk1, Nalf2, Rab24,
Gtf2ird1, Erlin1, Iars1, Ankub1, Sgpp2, Tmbim7, Plec, Tmem14a, Fundc2, Sypl1, Tdrd7, Fbxl17, Camkv, Mettl28, Siglecg, Sh2b3, Fli1, Fbxw15, Gosr2, Mrpl12, Hikeshi, Ptpa, Cgn, Haus8, Tfap2e,
Barhl1, Cept1, Adgrg1, Oas1f, Cnksr1, Zfp607b, Dgkq, Mapk8, Gm21981, Eif5a, Sumo3, Nr1h3, Pik3cd, Gmds, Mtrf1l, Slc17a4, Gng5, Lancl2, Otulin, Vma22, Stk17b, Ccdc117, Cdk15, S100a2, Son,
Fbxo11, Sema3f, Mras, Arhgap31, Tbc1d2, Trpv5, Fam221b, Tmem87a, Scd4, Mpv17, Pcnx2, Gm37240, Sp6, Rpusd2, Ifi207, Elovl1, Zc3h6, Tssk6, Ptms, Arrb1, Lrch1, Mterf1a, Ovol2, Pkd2l1, Fbll1,
Tctn3, Acox3, A730071L15Rik, Zfp988, Ncln, Rsl24d1, Atp5mc1, Ap4m1, Zdhhc12, Birc6, Nol10, Uqcc1, Vmn2r66, Tmem131, Slc49a3, Crybb1, Rcc1, Ak6, Hsd17b14, Rpl29, Pakap, Ptprf, Rnf187, Zfand2b, Lrrc32,
Suox, Mid1, Gpat3, Pard3, Txndc15, Ccdc18, Kctd17, Mllt3, Abca16, Atn1, Blm, Srgap1, Eef2kmt, Ruvbl1, Nbeal2, E4f1, Cpsf3, Prdm9, Pnrc2, Mapk8ip3, Azin1, Tmem131l, Gm5468, Ttll3, Triap1,
Gfus, Gcnt2, E2f8, Fadd, Emc6, D930048N14Rik, Usp53, Hjurp, Tmem150b, Gsn, Pou6f1, Catspere2, AU040320, Trip10, Reps1, Cpvl, Prkx, Zfp318, Pcbp3, Ube2s, Ankib1, Rnf44, Cd320, Elmo2, Zfp663,
Cks2, Ajuba, Wnt3a, Gpr17, Flt3l, Zfp128, Nck1, Pink1, Nme6, Dpm1, Catsperg1, Ripor2, Plk3, Pms2, Hmg20a, Ppil2, Zfp772, Unc93b1, Urb1, Blmh, Nebl, Adam10, Wnt5b, Gm43302, Bcl2l13,
Mtmr2, Hunk, Rfx8, Mcidas, Rgs22, Serpina3g, Ndufa3, Gsta4, Add3, Lipi, Mark3, Baz2a, Zfp977, Mtif2, Swt1, Cep57l1, Nup85, Syt11, Cdk6, Cela3b, Sirt7, Osmr, Gpatch8, Arhgap1, Irf2bp1,
Rftn1, Ddx42, Romo1, Zcchc8, Magea10, Gm3625, Atpaf2, Kansl2, Scg3, Prkra, Ift70a1, Ssr4, Arhgap18, Isl2, Shisa2, Actn2, Slc25a35, Chtop, Edaradd, Mapk14, Eftud2, Tle3, Tubgcp4, Rnf207, Sik2,
Amotl1, Atp7b, Inpp4a, Dio2, Dgat2, Rpusd4, Scfd2, Sars2, Ubr7, Adcy10, Rtl8b, Vmac, Ing1, Aldh16a1, Slc46a3, Sox8, Pgrmc2, Efcab5, Cep55, Nelfe, Pcdhgb1, Aen, Polr2m, Cic, Sart3,
Insc, Ccnt2, Repin1, Rad9b, Raly, Rheb, Atxn1, Arhgdib, Gsk3b, Mvb12b, Pheta1, Kcnj4, Cass4, Irgm2, Rrp1b, Mpeg1, Sh2d1b1, Dync1li2, 9230106D20Rik, Kiaa0100, Klc1, Ufsp1, Prss36, Zdhhc8, Prr12,
Smim8, Hsd3b5, Ldah, Pxdc1, Ppp1r36dn, Dip2b, Ascl4, Eef1a1, B4galt2, Dgka, Slc7a11, Hnrnpa0, Ecd, Icosl, Fbxo7, Tlx2, Vps35, Lrrc69, Slc39a7, Cops7a, Ano1, Tafa2, Cytip, Sugct, Ogt,
Smim11, Clcn2, Gnpat, Snf8, Notch4, Agrn, Dmtf1, Rims2, Supt3, Atrnl1, Matn4, Usp36, Ifna2, Kras, Gps2, Shcbp1, Zfp335, Bcorl1, Tmsb10, Med26, Arid5a, Zic4, Tyw5, D2hgdh, Gnaq,
Fbxo15, Dst, Zfp423, Tceanc2, Gtf3c5, Zfp689, Rac1, Vps26b, Creg1, Fbxl3, Asb6, Omd, Grpel1, Cers2, Vmn2r70, Hlx, Mfap4, Gfod2, Dux, E030030I06Rik, Robo2, Clcn4, 4930516K23Rik, Vit, Krt7,
Sh3yl1, Ddah1, Srprb, Tbc1d24, Or8k30, Dyrk1b, Zbtb12, Alg1, Ctnnb1, Vps41, Sh3pxd2a, Sim2, Igkv17-121, Irak3, Opcml, Rad1, Nol11, Rfc4, Mrpl28, Ric3, Acer2, Trmt2a, Srsf12, Or11l3, Mbd6,
Mettl1, Mta3, Lgals8, Tbc1d22b, Pfas, Mroh1, Ung, F2r, Clcnkb, Nup43, Pard6a, Nr6a1, Tnfaip8, Ubqln5, Galns, Atp1a2, Pak1ip1, Cdkl5, Trrap, Fam178b, Asrgl1, Hnrnpr, Stip1, Efemp1, Fkbp15,
Serf2, Cmtr1, Spata6l, Hyal5, Ankrd39, Arl5c, Sdsl, Itgal, Cnih3, 9930111J21Rik1, Rita1, Bag4, Ppp1r35, Srd5a3, Tmx1, Gimap3, Nsf, Mcoln3, Cnnm4, Gm15446, Rpl17, Ncoa5, Kxd1, Akr1c21, Idh2,
Jade3, Dgcr6, Blnk, Bad, Atrn, Ugt1a1, Fam124a, Tram1l1, Gm27235, Kctd6, Fgd6, Dnajb12, Atg4b, Itfg2, Pla2g4f, Tram1, Mettl13, Ddx59, Tbc1d7, Spp2, Slc29a2, Ctc1, Or6c38, Gns, Ikzf3,
Parg, Fam181b, C1galt1, Usb1, Tmc7, Ugt1a6b, Pgm3, Vcf2, Adm, Izumo4, Mrps26, Rbm18, Eif3e, Irak1, Mc2r, Tas2r103, Slc25a27, Gfra1, Sbno2, Syn2, Rap1gds1, Lmbr1, Cggbp1, Xab2, Spsb2,
Fam151b, Rabif, Dpy19l4, Oosp3, Tas2r143, Zfp764l1, Cinp, Rbl2, Ntaq1, Limk2, Fbh1, Ost4, Stt3a, Mmachc, Mcoln1, Ifngr2, Ppp2r5b, Kcnk16, Gpr146, Mtfp1, Slc35f5, Thumpd1, Mgst1, Hcfc2, Or1e21,
Wipf1, Zfp202, Ftsj1, Zcchc14, Bicd1, Ccnl2, Fam185a, Kcnc2, Cntn1, Lrrc3b, Pigp, Unc45a, Or6d14, Nek6, Synrg, Crygn, Gip, G3bp2, Ncbp3, Jak3, Pon3, Bub1b, Saxo5, Or1i2, Gm5464,
Srp72, Ranbp2, Cfap69, Gm19684, Ubn1, Spata2l, Stxbp5l, Pcyt1a, Usp1, Pigg, Zgrf1, Smagp, Akr1b8, Gipc1, Acad12, Tab1, Plekha5, Cables2, Pkd1, Cdk5rap2, Rtraf, Fam209, Ubac1, Or10j7, Dab2ip,
Rab9, Stradb, Sec16a, Tinagl1, Drc5, Hbp1, Caprin1, Hmmr, Rnf157, Ctu1, Mettl16, Cpne9, Arhgap39, Ppp1r37, Fam168b, Atad1, Tpt1, Mndal, Cfap46, Sirt6, Lypd1, Cd53, Gas2l3, Ddx46, Vgll2,
Snx27, Kifc1, Ndel1, Wfdc2, Arf4, Gdf1, Rac3, Btbd10, Plac8, Cisd1, Sox6, Adgra2, Ncapg2, Myo6, Pan3, Ntn1, Emd, Sod1, Ephb2, Ctbs, Il4ra, Anapc11, Elmod2, Zfp668, Dph1,
Polr1has, Far1, Nrip2, Nup50, Mex3d, Alg11, Rhof, Picalm, Osbpl10, Mapkapk5, Bbc3, Cmc1, Sfrp2, Vwa5b1, Trav6n-6, Armc6, Dusp10, Gm10720, Ankrd42, Vti1b, B3galt5, Adcy9, Fkbp11, Cpne4, Slamf6,
Or8s10, Zfp109, Eif4a1, Spp1, Lrrc51, Man2c1, Atg12, Hsp90ab1, Fdx1, Ptpn13, Toporsl, Ccdc9b, Paip1, Chmp2a, Tet2, Dmac2l, H2-M3, Cep170b, Nr2f2, Amer2, Dph6, Nudt13, Spry2, Ubxn4, Sned1,
Sestd1, Camta2, Tmem120b, Clca4b, Lamtor4, Bud13, Zfp597, Ercc4, Gramd2b, Rgs16, Ppp1r7, Ticam1, Mavs, Prdm11, Trub1, Rps11, Tnfsf10, Cgnl1, Traj15, Vps37d, Trip6, Shoc1, Psmf1, Cisd3, Ddx6,
Brinp2, Rab25, Ero1b, Orai1, Etnk1, Gap43, Sdf4, Tbl3, Cimip5, Fam91a1, Mill1, Dnajc1, Wdr82, Golm2, Atxn7l3b, Map9, Vac14, Rwdd3, Smad2, Cacna2d2, Gcdh, Gm14214, Golga2, Ccr8, Ikbkg,
Gm10384, Faah, Nop53, Heyl, Psd3, Micu2, Mrpl41, Adnp2, Snx13, Acvr1, Sec23b, Ctbp1, P4hb, Marchf4, Ccdc107, Surf6, Gars1, Hlcs, Prmt6, Rnf213, Ppm1g, Bcl6, Cebpd, Elf4, Cyria,
Tmt1a3, Dis3, Mtus2, Prcp, Fam171a1, Abhd3, Rps6ka5, Rpp38, Depdc7, Clmn, Fam76b, Tal2, Fam241a, Otud1, Mettl9, Phf19, Mdp1, Tnip2, Art3, Lrrc72, Fgfr1op2, Rmnd5b, Smg1, Adh1, Jmjd8,
Inka2, Selenoi, Csgalnact1, Gm11541, Abhd16a, Wnt2b, Micall1, Zcchc18, Ca9, Crybg2, Znrf1, Idua, Or8g23, Hoxd4, Smarcal1, Nelfa, Mak, Hepacam2, Smc5, Ppp2r1b, Ficd, Chadl, Phf11b, Bmx, Aldh2,
Psmd2, Nuak1, Unc5a, Tpgs1, Manea, Siva1, Trav17, Npy, Prkn, Tomm22, Gys1, S100a5, Prim1, Poldip3, Fbn1, Coxfa4l3, Esyt1, Nrap, Lcn6, Sqle, Hpcal4, Malt1, Ak9, Trim26, Agpat5,
Hs6st1, Gnb2, Klf2, Spata33, Tmem220, Wdr17, Extl3, Litaf, Slc35f4, Trp53rkb, Mapk1, Pan2, Nsd2, Eme1, Tmem18, Gm43518, Mab21l3, Phactr1, Gsta5, Cysrt1, Kcng3, Slc11a1, Npc1, Efs, Apol11a,
Prpf3, Cc2d1b, Rragb, Slc24a5, Enkd1, Mef2a, Noxo1, Mfge8, Tmem132e, Trappc12, Dennd1a, P3h1, Hypk, Fem1c, Fancl, Gm14401, Plekha8, Dolk, Pbrm1, Ssbp3, Igsf9, Scyl1, Ankrd12, Sec22a, Ctsh,
Igkv10-95, Psenen, Srrt, Ikzf2, Lrrc71, Endou, Dus1l, Etfrf1, Ly96, Tprg1l, Dda1, Vgll3, Mrpl22, Wrn, Zfp60, Spata18, C2cd2l, Togaram2, Crk, Acot8, Il13, Jtb, Wnt9a, Egfl8, Slc29a1,
Rnf26, Tmem269, Ccdc121, Rdh8, Man2a1, Slc38a9, Slc35f1, Il12rb1, Cbfa2t2, Cltc, Steap3, Ddx19a, Sdk1, Tm4sf5, F3, Cpeb2, Mitd1, Phykpl, Ttc1, Popdc1, Anapc4, Zranb1, Abcf1, Sco1, Zfp39,
Neil2, Telo2, Pcdhga9, Dnajc4, Ppp4r3a, Chp2, Usp21, Nnt, Chd9, Cox14, Ap4b1, Mff, Ddx24, Atmin, Zbtb37, Ltbp1, Stx12, Rnf168, En2, Rnf14, Prex1, Tnfsf13b, Alyref2, Pitpnm2, Tex19.1,
Mtln, Epha5, Bdnf, Tyrp1, Zc3h10, Atxn7l2, Gsr, Fdx2, Sertad2, Itpkc, Kptn, Prickle4, Trmt112, Ndufa9, Srsf2, Supv3l1, Asb9, Tmem182, Mphosph8, Senp2, Igsf21, Arhgap20, Lrp6, Tinf2, Rtca,
Pml, Virma, 4930447F04Rik, Alox12e, Dock7, Lrif1, Ighv14-3, Plpp1, Hspa8, Dnajb4, Colgalt1, Odad3, Cerk, Mib2, Immt, Pcdh10, Nhsl2, Pccb, Rcn1, Gne, Zfp105, Ccdc159, Matcap1, Ccdc110, Miga1,
Parp3, Nelfcd, Gart, Phgdh, Tex10, Gata3os, Acot5, Dxo, Pitx2, Kcna6, Hsd17b4, Peli2, Ifitm3, Or8s2, Arl5a, Zfp281, Rassf8, Trak2, Gtf3c2, Magt1, Cfl1, Fbxo10, Srsf3, Amy1, Or52h1

Transcription factor: Prdm1 (PR domain containing 1, with ZNF domain)
